Organism: Danio rerio
Source: Gene Ontology annotations
Aspect: biological process
Evidence codes: ISS sequence or structural similarity

Genes annotated directly (1):
- sirt2 (sirtuin 2 (silent mating type information regulation 2, homolog) 2 (S. cerevisiae)): involved in, ISS

GO term: positive regulation of DNA binding
Any process that increases the frequency, rate or extent of DNA binding. DNA binding is any process in which a gene product interacts selectively with DNA (deoxyribonucleic acid).
Identifier: GO:0043388
Synonyms: up regulation of DNA binding; up-regulation of DNA binding; upregulation of DNA binding
Parent terms: is a positive regulation of binding; is a regulation of DNA binding
